# GO0006695 cholesterol biosynthetic process

Organism: Rattus norvegicus
Source: miEAA, miRWalk GO mature

microRNAs (4):
rno-miR-29a-3p, rno-miR-7a-5p, rno-miR-29b-3p, rno-miR-29c-3p
